# Beukes hip dysplasia

Organism: Xenopus tropicalis
Source: Alliance of Genome Resources disease annotations
Evidence codes: IEA electronic annotation

An osteochondrodysplasia that is characterized by bilateral dysmorphism of the proximal femur resulting in severe progressive degenerative osteoarthritis of the hip joint in early adulthood that has material basis in heterozygous mutation in UFSP2 on chromosome 4q35.1.

Associated genes (1):
- ufsp2 (UFM1-specific peptidase 2): implicated via orthology, IEA based on UFSP2 (Hsa)

Identifier: DOID:0111367
Synonyms: Beukes familial hip dysplasia; BFHD; BHD; Cilliers-Beighton syndrome; Hip Dysplasia, Beukes Type; premature degenerative osteoarthropathy of hip
Parent terms: is a autosomal dominant disease; is a osteochondrodysplasia; is a Congenital Hip Dislocation
